Disease: hereditary spastic paraplegia 28
Species: Homo sapiens
Database: Alliance of Genome Resources disease annotations
Description: A hereditary spastic paraplegia that has material basis in mutation in the DDHD1 gene on chromosome 14q22.
Identifier: DOID:0110779
Synonyms: autosomal recessive spastic paraplegia 28; autosomal recessive spastic paraplegia type 28; SPG28
Parent terms: is a autosomal recessive disease; is a hereditary spastic paraplegia
Evidence codes: IAGP association of genotype and phenotype; IEA electronic annotation

Associated genes (3):
- DDHD2 (DDHD domain containing 2): implicated via orthology, IEA based on DDL1 (Sce)
- SEC23IP (SEC23 interacting protein): implicated via orthology, IEA based on DDL1 (Sce)
- DDHD1 (DDHD domain containing 1): implicated, IAGP | implicated via orthology, IEA based on DDL1 (Sce)
